Disease: Geleophysic dysplasia
Species: Homo sapiens
Database: DisGeNET, curated associations
UMLS: C3489726
Class: Congenital Abnormality

Associated genes (5):
- FBN1 (fibrillin 1): score 0.70; CTD, ORPHANET; 1 papers
- ADAMTSL2 (ADAMTS like 2): score 0.50; CTD; 1 papers
- LTBP3 (latent transforming growth factor beta binding protein 3): score 0.31; ORPHANET; 1 papers
- SMAD2 (SMAD family member 2): score 0.31; CTD; 1 papers
- TGFB1 (transforming growth factor beta 1): score 0.30; CTD; 1 papers
